phosphatidylinositol-mediated signaling
Danio rerio, Gene Ontology annotations

The series of molecular signals in which a cell uses a phosphatidylinositol-mediated signaling to convert a signal into a response. Phosphatidylinositols include phosphatidylinositol (PtdIns) and its phosphorylated derivatives.

Identifier: GO:0048015
Synonyms: phosphatidylinositol-mediated signal transduction; phosphatidylinositol-mediated signalling; phosphoinositide-mediated signaling; phosphoinositide-mediated signalling
Parent terms: is a intracellular signal transduction
Aspect: biological process
Evidence codes: IBA biological aspect of ancestor; IEA electronic annotation

Genes annotated directly (3):
- pik3c2a (phosphatidylinositol-4-phosphate 3-kinase, catalytic subunit type 2 alpha): involved in, IEA
- pik3c2b (phosphatidylinositol-4-phosphate 3-kinase, catalytic subunit type 2 beta): involved in, IEA
- zgc:158659 (zgc:158659): involved in, IEA

Genes annotated directly: involved in, IBA; IEA (4):
pik3ca, pik3cb, pik3cg, si:rp71-17i16.5

Genes annotated directly: involved in, IBA (9):
- mtmr14 (myotubularin related protein 14)
- pi4kaa (phosphatidylinositol 4-kinase, catalytic, alpha a)
- pi4kb (phosphatidylinositol 4-kinase, catalytic, beta)
- plcb3 (phospholipase C, beta 3 (phosphatidylinositol-specific))
- plcb4a (phospholipase C, beta 4a)
- plce1 (phospholipase C, epsilon 1)
- plch2b (phospholipase C, eta 2b)
- plcl1 (phospholipase C like 1)
- plcl2 (phospholipase C like 2)
